Membranoproliferative Glomerulonephritis, Type II
Homo sapiens, Enrichr library DisGeNET

Set type: genes associated with a disease
Resource: https://www.disgenet.org

Genes (9):
- CFH (complement factor H)
- C3 (complement C3)
- C1QA (complement C1q A chain)
- PON1 (paraoxonase 1)
- ALB (albumin)
- CFHR5 (complement factor H related 5)
- CFHR1 (complement factor H related 1)
- IGAN1 (IgA nephropathy)
- TSLP (thymic stromal lymphopoietin)
